# SigW iModulon

Organism: Bacillus subtilis 168
Source: iModulonDB, dataset modulome
Method: independent component analysis of an RNA expression compendium
Expression variance explained: 0.65%

Member genes:
- xpaC (BSU_00250): unknown [Function unknown]
- yaaN (BSU_00260): unknown [Inorganic ion transport and metabolism]
- sigW (BSU_01730): [SW|RNA polymerase] ECF-type [SW|sigma factor] SigW [Transcription]
- rsiW (BSU_01740): anti-[[protein|3D974DD2967C7F8FD4E3C2AF42617B8AE9F0296D]] [Transcription]
- ybfO (BSU_02310): unknown [Function unknown]
- yceC (BSU_02890): unknown [Signal transduction]
- yceD (BSU_02900): unknown [Signal transduction]
- ydbS (BSU_04590): unknown [Function unknown]
- ydbT (BSU_04600): unknown [Function unknown]
- pspA (BSU_06180): unknown [Transcription]
- ydjG (BSU_06190): unknown [Replication, recombination and repair]
- ydjH (BSU_06200): unknown [Function unknown]
- ydjI (BSU_06210): unknown [Function unknown]
- ydjP (BSU_06280): unknown [Lipid transport and metabolism]
- yeaA (BSU_06290): unknown [Function unknown]
- yfmN (BSU_07410): unknown
- yfhL (BSU_08580): resistence protein (against toxic peptide [[protein|820635420B3980B620F3E3D7ACF7EDE9DC6275AD]]) [Function unknown]
- yfhM (BSU_08590): unknown [Function unknown]
- spo0M (BSU_08760): unknown [Function unknown]
- yhdX (BSU_09630): unknown
- yjzH (BSU_12069): unknown [Function unknown]
- yjoB (BSU_12420): unknown [Post-translational modification, protein turnover, and chaperones]
- yknW (BSU_14340): modulator of ABC transporter assembly [Function unknown]
- yknX (BSU_14350): ABC-type antimicrobial peptide exporter (permease) [Cell wall/membrane/envelope biogenesis]
- yknY (BSU_14360): [SW|ABC transporter ](ATP-binding protein, exporter) [Defense mechanisms]
- yknZ (BSU_14370): [SW|ABC transporter] (permease) [Defense mechanisms]
- fosB (BSU_17840): fosfomycin resistance protein [Coenzyme transport and metabolism]
- yzzP (BSU_17845): conserved protein of unknown function
- yoaF (BSU_18580): unknown
- yoaG (BSU_18590): unknown
- yobJ (BSU_18980): unknown
- yocM (BSU_19260): unknown [Post-translational modification, protein turnover, and chaperones]
- yozO (BSU_19290): unknown [Function unknown]
- yqfB (BSU_25370): resistence protein (against sublancin) [Function unknown]
- floA (BSU_25380): flottilin-like protein [Function unknown]
- yqeZ (BSU_25390): NfeD family protein NfeD1b, serine protease [Post-translational modification, protein turnover, and chaperones]
- yqcE (BSU_25930): unknown
- ysdB (BSU_28830): unknown [Function unknown]
- yteJ (BSU_29520): stress protein [Function unknown]
- sppA (BSU_29530): signal peptide peptidase [Post-translational modification, protein turnover, and chaperones]
- ythQ (BSU_30000): [SW|ABC transporter] (membrane protein) [Intracellular trafficking and secretion]
- ythP (BSU_30010): [SW|ABC transporter] (ATP-binding protein) [Defense mechanisms]
- yuaI (BSU_31000): unknown [Cell wall/membrane/envelope biogenesis]
- floT (BSU_31010): membrane-associated scaffold protein [Function unknown]
- yuaF (BSU_31020): NfeD family protein NfeD2 [Post-translational modification, protein turnover, and chaperones]
- racX (BSU_34430): amino acid racemase [Cell wall/membrane/envelope biogenesis]
- pbpE (BSU_34440): penicillin-binding protein PBP 4* [Defense mechanisms]
- yvlD (BSU_35100): unknown [Function unknown]
- yvlC (BSU_35110): unknown [Transcription]
- yvlB (BSU_35120): unknown [Function unknown]
- yvlA (BSU_35130): unknown [Function unknown]
- ywrE (BSU_36090): unknown [Function unknown]
- yxzE (BSU_38790): unknown
- yxjI (BSU_38940): unknown [Function unknown]
- tetL (BSU_40780): tetracycline resistance leader peptide

Regulator: SigW
Category: Stress Response
Overlap with the known regulon: precision 87%, recall 61%
